# signal recognition particle, endoplasmic reticulum targeting

Organism: Candidozyma auris
Source: Gene Ontology annotations
Aspect: cellular component
Evidence codes: IEA electronic annotation

A ribonucleoprotein particle of 325 kDa composed of a 7S (300 nucleotide) RNA molecule and a complex of six different polypeptides. This binds both to the N-terminal signal peptide for proteins destined for the endoplasmic reticulum as they emerge from the large ribosomal subunit and also to the ribosome. This binding arrests further translation thereby preventing the proteins from being released into the cytosol. The SRP-ribosome complex then diffuses to the endoplasmic reticulum where it is bound to the signal recognition particle receptor, which allows resumption of protein synthesis and facilitates the passage of the growing polypeptide chain through the translocon. Through a process involving GTP hydrolysis, the SRP-SRP receptor complex dissociates and SRP returns to the cytosol. Of the six polypeptides of SRP the 54 kDa subunit (SRP54) is the central player. It contains an N-terminal GTPase domain and a C-terminal domain that binds directly to the signal peptide and the SRP RNA. Examples of this component are found in Mus musculus, Saccharomyces cerevisiae and Arabidopsis thaliana.

Genes annotated directly (1):
- CJI97_000302: part of, IEA

Identifier: GO:0005786
Synonyms: signal sequence receptor complex; SRP
Parent terms: is a signal recognition particle
